# renal system development

Organism: Homo sapiens
Source: miEAA, miRPathDB GO Biological process mature

microRNAs (35):
hsa-miR-199a-3p, hsa-miR-140-5p, hsa-miR-29a-3p, hsa-miR-451a, hsa-miR-199a-5p, hsa-miR-9-5p, hsa-miR-145-5p, hsa-miR-199b-5p, hsa-miR-29b-3p, hsa-miR-200a-3p, hsa-miR-29c-3p, hsa-miR-15b-5p, hsa-miR-125a-5p, hsa-miR-34a-5p, hsa-miR-205-5p, hsa-miR-503-5p, hsa-miR-27a-3p, hsa-miR-22-3p, hsa-miR-125b-5p, hsa-miR-487b-3p, hsa-miR-206, hsa-miR-200c-3p, hsa-miR-126-3p, hsa-miR-21-5p, hsa-miR-215-5p,
hsa-miR-34a-3p, hsa-miR-6789-5p, hsa-miR-132-3p, hsa-miR-212-3p, hsa-miR-148a-3p, hsa-miR-424-5p, hsa-miR-34c-5p, hsa-miR-214-3p, hsa-miR-192-5p, hsa-miR-124-3p
